microRNA set: RNA polymerase II cis-regulatory region sequence-specific DNA binding (GO:0000978) (part 1 of 2)
Species: Homo sapiens
Database: miEAA, GO Annotations indirect mature

microRNAs (2503):
hsa-let-7a-2-3p hsa-let-7a-3p hsa-let-7a-5p hsa-let-7b-3p hsa-let-7b-5p hsa-let-7c-3p hsa-let-7c-5p hsa-let-7d-5p hsa-let-7e-5p hsa-let-7f-1-3p hsa-let-7f-2-3p hsa-let-7f-5p hsa-let-7g-3p hsa-let-7g-5p hsa-let-7i-5p hsa-miR-1-3p hsa-miR-1-5p hsa-miR-100-3p hsa-miR-100-5p hsa-miR-101-3p hsa-miR-101-5p hsa-miR-103a-2-5p hsa-miR-103a-3p hsa-miR-103b hsa-miR-105-5p
hsa-miR-106a-3p hsa-miR-106a-5p hsa-miR-106b-3p hsa-miR-106b-5p hsa-miR-107 hsa-miR-10a-3p hsa-miR-10a-5p hsa-miR-10b-3p hsa-miR-10b-5p hsa-miR-1178-3p hsa-miR-1178-5p hsa-miR-1179 hsa-miR-1180-3p hsa-miR-1180-5p hsa-miR-1181 hsa-miR-1182 hsa-miR-1183 hsa-miR-1184 hsa-miR-1185-1-3p hsa-miR-1185-2-3p hsa-miR-1185-5p hsa-miR-1193 hsa-miR-1197 hsa-miR-1199-3p hsa-miR-1199-5p
hsa-miR-1200 hsa-miR-1202 hsa-miR-1203 hsa-miR-1205 hsa-miR-1206 hsa-miR-1207-3p hsa-miR-1207-5p hsa-miR-1208 hsa-miR-122-3p hsa-miR-122-5p hsa-miR-1224-3p hsa-miR-1224-5p hsa-miR-1225-3p hsa-miR-1225-5p hsa-miR-1226-3p hsa-miR-1226-5p hsa-miR-1227-3p hsa-miR-1227-5p hsa-miR-1228-3p hsa-miR-1228-5p hsa-miR-1229-3p hsa-miR-1229-5p hsa-miR-122b-3p hsa-miR-122b-5p hsa-miR-1231
hsa-miR-1233-3p hsa-miR-1233-5p hsa-miR-1234-3p hsa-miR-1236-3p hsa-miR-1236-5p hsa-miR-1237-3p hsa-miR-1237-5p hsa-miR-1238-3p hsa-miR-1238-5p hsa-miR-124-3p hsa-miR-124-5p hsa-miR-1244 hsa-miR-1245a hsa-miR-1245b-3p hsa-miR-1245b-5p hsa-miR-1246 hsa-miR-1247-3p hsa-miR-1247-5p hsa-miR-1248 hsa-miR-1249-3p hsa-miR-1249-5p hsa-miR-1250-3p hsa-miR-1250-5p hsa-miR-1251-3p hsa-miR-1251-5p
hsa-miR-1252-3p hsa-miR-1252-5p hsa-miR-1253 hsa-miR-1255a hsa-miR-1255b-2-3p hsa-miR-1255b-5p hsa-miR-1256 hsa-miR-1257 hsa-miR-1258 hsa-miR-125a-3p hsa-miR-125a-5p hsa-miR-125b-1-3p hsa-miR-125b-2-3p hsa-miR-125b-5p hsa-miR-126-3p hsa-miR-126-5p hsa-miR-1260a hsa-miR-1260b hsa-miR-1261 hsa-miR-1262 hsa-miR-1263 hsa-miR-1264 hsa-miR-1265 hsa-miR-1266-3p hsa-miR-1266-5p
hsa-miR-1267 hsa-miR-1268a hsa-miR-1268b hsa-miR-1269a hsa-miR-1269b hsa-miR-127-3p hsa-miR-127-5p hsa-miR-1270 hsa-miR-1271-3p hsa-miR-1271-5p hsa-miR-1272 hsa-miR-1273c hsa-miR-1273h-3p hsa-miR-1273h-5p hsa-miR-1275 hsa-miR-1276 hsa-miR-1277-3p hsa-miR-1277-5p hsa-miR-1278 hsa-miR-1279 hsa-miR-128-1-5p hsa-miR-128-2-5p hsa-miR-128-3p hsa-miR-1281 hsa-miR-1282
hsa-miR-1283 hsa-miR-1284 hsa-miR-1285-3p hsa-miR-1285-5p hsa-miR-1286 hsa-miR-1287-3p hsa-miR-1287-5p hsa-miR-1288-3p hsa-miR-1288-5p hsa-miR-1289 hsa-miR-129-1-3p hsa-miR-129-2-3p hsa-miR-129-5p hsa-miR-1290 hsa-miR-1291 hsa-miR-1292-3p hsa-miR-1292-5p hsa-miR-1293 hsa-miR-1294 hsa-miR-1295a hsa-miR-1295b-3p hsa-miR-1295b-5p hsa-miR-1296-3p hsa-miR-1296-5p hsa-miR-1297
hsa-miR-1298-3p hsa-miR-1298-5p hsa-miR-1299 hsa-miR-1301-3p hsa-miR-1301-5p hsa-miR-1302 hsa-miR-1303 hsa-miR-1304-3p hsa-miR-1304-5p hsa-miR-1305 hsa-miR-1306-5p hsa-miR-1307-3p hsa-miR-130a-3p hsa-miR-130a-5p hsa-miR-130b-3p hsa-miR-130b-5p hsa-miR-132-3p hsa-miR-132-5p hsa-miR-1321 hsa-miR-1322 hsa-miR-1323 hsa-miR-1324 hsa-miR-133a-3p hsa-miR-133a-5p hsa-miR-133b
hsa-miR-134-3p hsa-miR-134-5p hsa-miR-1343-3p hsa-miR-1343-5p hsa-miR-135a-3p hsa-miR-135a-5p hsa-miR-135b-3p hsa-miR-135b-5p hsa-miR-136-3p hsa-miR-136-5p hsa-miR-137-3p hsa-miR-138-1-3p hsa-miR-138-2-3p hsa-miR-138-5p hsa-miR-139-3p hsa-miR-139-5p hsa-miR-140-3p hsa-miR-140-5p hsa-miR-141-3p hsa-miR-141-5p hsa-miR-142-3p hsa-miR-142-5p hsa-miR-143-3p hsa-miR-143-5p hsa-miR-144-3p
hsa-miR-144-5p hsa-miR-145-3p hsa-miR-145-5p hsa-miR-1468-3p hsa-miR-1468-5p hsa-miR-1469 hsa-miR-146a-3p hsa-miR-146a-5p hsa-miR-146b-3p hsa-miR-146b-5p hsa-miR-1470 hsa-miR-147a hsa-miR-147b-3p hsa-miR-148a-3p hsa-miR-148a-5p hsa-miR-148b-3p hsa-miR-148b-5p hsa-miR-149-3p hsa-miR-149-5p hsa-miR-150-3p hsa-miR-150-5p hsa-miR-151a-3p hsa-miR-151a-5p hsa-miR-151b hsa-miR-152-3p
hsa-miR-152-5p hsa-miR-153-3p hsa-miR-153-5p hsa-miR-1537-3p hsa-miR-1537-5p hsa-miR-1538 hsa-miR-1539 hsa-miR-154-3p hsa-miR-154-5p hsa-miR-155-3p hsa-miR-155-5p hsa-miR-1587 hsa-miR-15a-3p hsa-miR-15a-5p hsa-miR-15b-3p hsa-miR-15b-5p hsa-miR-16-1-3p hsa-miR-16-2-3p hsa-miR-16-5p hsa-miR-17-3p hsa-miR-17-5p hsa-miR-181a-2-3p hsa-miR-181a-3p hsa-miR-181a-5p hsa-miR-181b-2-3p
hsa-miR-181b-3p hsa-miR-181b-5p hsa-miR-181c-3p hsa-miR-181c-5p hsa-miR-181d-3p hsa-miR-181d-5p hsa-miR-182-3p hsa-miR-182-5p hsa-miR-1825 hsa-miR-1827 hsa-miR-183-3p hsa-miR-183-5p hsa-miR-184 hsa-miR-185-3p hsa-miR-185-5p hsa-miR-186-3p hsa-miR-186-5p hsa-miR-187-3p hsa-miR-187-5p hsa-miR-188-3p hsa-miR-188-5p hsa-miR-18a-3p hsa-miR-18a-5p hsa-miR-18b-3p hsa-miR-18b-5p
hsa-miR-1908-3p hsa-miR-1908-5p hsa-miR-1909-3p hsa-miR-1909-5p hsa-miR-190a-3p hsa-miR-190a-5p hsa-miR-190b-5p hsa-miR-191-5p hsa-miR-1910-3p hsa-miR-1910-5p hsa-miR-1911-3p hsa-miR-1911-5p hsa-miR-1912-3p hsa-miR-1913 hsa-miR-1914-3p hsa-miR-1914-5p hsa-miR-1915-3p hsa-miR-1915-5p hsa-miR-192-3p hsa-miR-192-5p hsa-miR-193a-3p hsa-miR-193a-5p hsa-miR-193b-3p hsa-miR-193b-5p hsa-miR-194-3p
hsa-miR-194-5p hsa-miR-195-3p hsa-miR-195-5p hsa-miR-196a-3p hsa-miR-196a-5p hsa-miR-196b-3p hsa-miR-196b-5p hsa-miR-197-3p hsa-miR-197-5p hsa-miR-1972 hsa-miR-1976 hsa-miR-198 hsa-miR-199a-3p hsa-miR-199a-5p hsa-miR-199b-3p hsa-miR-199b-5p hsa-miR-19a-3p hsa-miR-19a-5p hsa-miR-19b-1-5p hsa-miR-19b-2-5p hsa-miR-19b-3p hsa-miR-200a-3p hsa-miR-200a-5p hsa-miR-200b-3p hsa-miR-200b-5p
hsa-miR-200c-3p hsa-miR-200c-5p hsa-miR-202-3p hsa-miR-202-5p hsa-miR-203a-3p hsa-miR-203a-5p hsa-miR-203b-3p hsa-miR-203b-5p hsa-miR-204-3p hsa-miR-204-5p hsa-miR-205-3p hsa-miR-205-5p hsa-miR-2052 hsa-miR-2053 hsa-miR-2054 hsa-miR-206 hsa-miR-208a-3p hsa-miR-208a-5p hsa-miR-208b-3p hsa-miR-208b-5p hsa-miR-20a-3p hsa-miR-20a-5p hsa-miR-20b-3p hsa-miR-20b-5p hsa-miR-21-3p
hsa-miR-21-5p hsa-miR-210-3p hsa-miR-210-5p hsa-miR-211-3p hsa-miR-211-5p hsa-miR-2110 hsa-miR-2113 hsa-miR-2114-3p hsa-miR-2114-5p hsa-miR-2115-3p hsa-miR-2115-5p hsa-miR-2116-3p hsa-miR-2116-5p hsa-miR-2117 hsa-miR-212-3p hsa-miR-212-5p hsa-miR-214-3p hsa-miR-214-5p hsa-miR-215-3p hsa-miR-215-5p hsa-miR-216a-3p hsa-miR-216a-5p hsa-miR-216b-3p hsa-miR-216b-5p hsa-miR-217-5p
hsa-miR-218-1-3p hsa-miR-218-2-3p hsa-miR-218-5p hsa-miR-219a-1-3p hsa-miR-219a-2-3p hsa-miR-219a-5p hsa-miR-219b-3p hsa-miR-219b-5p hsa-miR-22-3p hsa-miR-22-5p hsa-miR-221-3p hsa-miR-221-5p hsa-miR-222-3p hsa-miR-222-5p hsa-miR-223-3p hsa-miR-223-5p hsa-miR-224-3p hsa-miR-224-5p hsa-miR-2276-3p hsa-miR-2276-5p hsa-miR-2277-3p hsa-miR-2277-5p hsa-miR-2278 hsa-miR-2355-3p hsa-miR-2355-5p
hsa-miR-2392 hsa-miR-23a-3p hsa-miR-23a-5p hsa-miR-23b-3p hsa-miR-23b-5p hsa-miR-23c hsa-miR-24-1-5p hsa-miR-24-2-5p hsa-miR-24-3p hsa-miR-2467-3p hsa-miR-2467-5p hsa-miR-25-3p hsa-miR-25-5p hsa-miR-2681-3p hsa-miR-2681-5p hsa-miR-2682-3p hsa-miR-2682-5p hsa-miR-26a-1-3p hsa-miR-26a-2-3p hsa-miR-26a-5p hsa-miR-26b-3p hsa-miR-26b-5p hsa-miR-27a-3p hsa-miR-27a-5p hsa-miR-27b-3p
hsa-miR-27b-5p hsa-miR-28-3p hsa-miR-28-5p hsa-miR-2861 hsa-miR-2909 hsa-miR-296-3p hsa-miR-296-5p hsa-miR-297 hsa-miR-298 hsa-miR-299-3p hsa-miR-299-5p hsa-miR-29a-3p hsa-miR-29a-5p hsa-miR-29b-1-5p hsa-miR-29b-2-5p hsa-miR-29b-3p hsa-miR-29c-3p hsa-miR-29c-5p hsa-miR-300 hsa-miR-301a-3p hsa-miR-301a-5p hsa-miR-301b-3p hsa-miR-301b-5p hsa-miR-302a-3p hsa-miR-302a-5p
hsa-miR-302b-3p hsa-miR-302b-5p hsa-miR-302c-3p hsa-miR-302c-5p hsa-miR-302d-3p hsa-miR-302d-5p hsa-miR-302e hsa-miR-302f hsa-miR-3064-3p hsa-miR-3064-5p hsa-miR-3065-3p hsa-miR-3065-5p hsa-miR-3074-3p hsa-miR-3074-5p hsa-miR-30a-3p hsa-miR-30a-5p hsa-miR-30b-3p hsa-miR-30b-5p hsa-miR-30c-1-3p hsa-miR-30c-2-3p hsa-miR-30c-5p hsa-miR-30d-3p hsa-miR-30d-5p hsa-miR-30e-3p hsa-miR-30e-5p
hsa-miR-31-3p hsa-miR-31-5p hsa-miR-3115 hsa-miR-3116 hsa-miR-3117-3p hsa-miR-3117-5p hsa-miR-3118 hsa-miR-3119 hsa-miR-3120-3p hsa-miR-3120-5p hsa-miR-3121-3p hsa-miR-3121-5p hsa-miR-3122 hsa-miR-3123 hsa-miR-3124-3p hsa-miR-3125 hsa-miR-3126-3p hsa-miR-3126-5p hsa-miR-3127-3p hsa-miR-3127-5p hsa-miR-3128 hsa-miR-3129-3p hsa-miR-3129-5p hsa-miR-3130-3p hsa-miR-3130-5p
hsa-miR-3131 hsa-miR-3132 hsa-miR-3133 hsa-miR-3134 hsa-miR-3135a hsa-miR-3135b hsa-miR-3136-3p hsa-miR-3136-5p hsa-miR-3137 hsa-miR-3138 hsa-miR-3139 hsa-miR-3140-3p hsa-miR-3140-5p hsa-miR-3141 hsa-miR-3142 hsa-miR-3143 hsa-miR-3144-3p hsa-miR-3144-5p hsa-miR-3145-3p hsa-miR-3145-5p hsa-miR-3146 hsa-miR-3147 hsa-miR-3148 hsa-miR-3149 hsa-miR-3150a-3p
hsa-miR-3150a-5p hsa-miR-3150b-3p hsa-miR-3150b-5p hsa-miR-3151-3p hsa-miR-3151-5p hsa-miR-3152-3p hsa-miR-3152-5p hsa-miR-3153 hsa-miR-3154 hsa-miR-3155a hsa-miR-3155b hsa-miR-3156-3p hsa-miR-3156-5p hsa-miR-3157-3p hsa-miR-3157-5p hsa-miR-3158-3p hsa-miR-3158-5p hsa-miR-3159 hsa-miR-3160-3p hsa-miR-3160-5p hsa-miR-3161 hsa-miR-3162-3p hsa-miR-3162-5p hsa-miR-3163 hsa-miR-3164
hsa-miR-3165 hsa-miR-3166 hsa-miR-3167 hsa-miR-3168 hsa-miR-3169 hsa-miR-3170 hsa-miR-3171 hsa-miR-3173-3p hsa-miR-3173-5p hsa-miR-3174 hsa-miR-3175 hsa-miR-3176 hsa-miR-3177-3p hsa-miR-3177-5p hsa-miR-3178 hsa-miR-3179 hsa-miR-3180 hsa-miR-3180-3p hsa-miR-3180-5p hsa-miR-3181 hsa-miR-3182 hsa-miR-3183 hsa-miR-3184-3p hsa-miR-3184-5p hsa-miR-3185
hsa-miR-3186-3p hsa-miR-3186-5p hsa-miR-3187-3p hsa-miR-3187-5p hsa-miR-3188 hsa-miR-3189-3p hsa-miR-3189-5p hsa-miR-3190-3p hsa-miR-3190-5p hsa-miR-3191-3p hsa-miR-3191-5p hsa-miR-3192-3p hsa-miR-3192-5p hsa-miR-3193 hsa-miR-3194-3p hsa-miR-3194-5p hsa-miR-3195 hsa-miR-3196 hsa-miR-3197 hsa-miR-3198 hsa-miR-3199 hsa-miR-32-3p hsa-miR-32-5p hsa-miR-3200-3p hsa-miR-3200-5p
hsa-miR-3201 hsa-miR-3202 hsa-miR-320a-3p hsa-miR-320b hsa-miR-320c hsa-miR-320d hsa-miR-320e hsa-miR-323a-3p hsa-miR-323a-5p hsa-miR-323b-3p hsa-miR-323b-5p hsa-miR-324-3p hsa-miR-324-5p hsa-miR-325 hsa-miR-326 hsa-miR-328-3p hsa-miR-328-5p hsa-miR-329-3p hsa-miR-329-5p hsa-miR-330-3p hsa-miR-330-5p hsa-miR-331-3p hsa-miR-331-5p hsa-miR-335-3p hsa-miR-335-5p
hsa-miR-337-3p hsa-miR-337-5p hsa-miR-338-3p hsa-miR-338-5p hsa-miR-339-3p hsa-miR-339-5p hsa-miR-33a-3p hsa-miR-33a-5p hsa-miR-33b-3p hsa-miR-33b-5p hsa-miR-340-3p hsa-miR-340-5p hsa-miR-342-3p hsa-miR-342-5p hsa-miR-345-3p hsa-miR-345-5p hsa-miR-346 hsa-miR-34a-3p hsa-miR-34a-5p hsa-miR-34b-3p hsa-miR-34b-5p hsa-miR-34c-3p hsa-miR-34c-5p hsa-miR-3529-3p hsa-miR-3529-5p
hsa-miR-3605-5p hsa-miR-3606-3p hsa-miR-3606-5p hsa-miR-3609 hsa-miR-361-3p hsa-miR-361-5p hsa-miR-3611 hsa-miR-3612 hsa-miR-3613-3p hsa-miR-3613-5p hsa-miR-3614-3p hsa-miR-3614-5p hsa-miR-3615 hsa-miR-3616-3p hsa-miR-3616-5p hsa-miR-3617-3p hsa-miR-3617-5p hsa-miR-3618 hsa-miR-3619-3p hsa-miR-3619-5p hsa-miR-362-3p hsa-miR-362-5p hsa-miR-3620-3p hsa-miR-3620-5p hsa-miR-3621
hsa-miR-3622a-3p hsa-miR-3622a-5p hsa-miR-3622b-3p hsa-miR-3622b-5p hsa-miR-363-3p hsa-miR-363-5p hsa-miR-3646 hsa-miR-3648 hsa-miR-3649 hsa-miR-3650 hsa-miR-3651 hsa-miR-3652 hsa-miR-3654 hsa-miR-3655 hsa-miR-3657 hsa-miR-3658 hsa-miR-3659 hsa-miR-365a-3p hsa-miR-365a-5p hsa-miR-365b-3p hsa-miR-365b-5p hsa-miR-3660 hsa-miR-3661 hsa-miR-3662 hsa-miR-3663-3p
hsa-miR-3663-5p hsa-miR-3664-3p hsa-miR-3664-5p hsa-miR-3665 hsa-miR-3666 hsa-miR-3667-3p hsa-miR-3667-5p hsa-miR-3668 hsa-miR-367-3p hsa-miR-367-5p hsa-miR-3670 hsa-miR-3671 hsa-miR-3672 hsa-miR-3674 hsa-miR-3675-3p hsa-miR-3675-5p hsa-miR-3677-5p hsa-miR-3678-3p hsa-miR-3679-3p hsa-miR-3679-5p hsa-miR-3680-3p hsa-miR-3680-5p hsa-miR-3681-3p hsa-miR-3681-5p hsa-miR-3682-3p
hsa-miR-3682-5p hsa-miR-3683 hsa-miR-3684 hsa-miR-3685 hsa-miR-3686 hsa-miR-3688-3p hsa-miR-3688-5p hsa-miR-3689a-3p hsa-miR-3689a-5p hsa-miR-3689b-3p hsa-miR-3689b-5p hsa-miR-3689c hsa-miR-3689d hsa-miR-3689e hsa-miR-3689f hsa-miR-369-3p hsa-miR-369-5p hsa-miR-3690 hsa-miR-3691-3p hsa-miR-3691-5p hsa-miR-3692-3p hsa-miR-3692-5p hsa-miR-370-3p hsa-miR-370-5p hsa-miR-3714
hsa-miR-371a-3p hsa-miR-371a-5p hsa-miR-371b-3p hsa-miR-371b-5p hsa-miR-372-3p hsa-miR-372-5p hsa-miR-373-3p hsa-miR-373-5p hsa-miR-374a-3p hsa-miR-374a-5p hsa-miR-374b-3p hsa-miR-374b-5p hsa-miR-374c-3p hsa-miR-374c-5p hsa-miR-375-3p hsa-miR-376a-2-5p hsa-miR-376a-3p hsa-miR-376a-5p hsa-miR-376b-3p hsa-miR-376b-5p hsa-miR-376c-3p hsa-miR-376c-5p hsa-miR-377-3p hsa-miR-377-5p hsa-miR-378a-3p
hsa-miR-378a-5p hsa-miR-378b hsa-miR-378c hsa-miR-378d hsa-miR-378e hsa-miR-378f hsa-miR-378g hsa-miR-378h hsa-miR-378i hsa-miR-378j hsa-miR-379-3p hsa-miR-379-5p hsa-miR-380-3p hsa-miR-380-5p hsa-miR-381-3p hsa-miR-381-5p hsa-miR-382-3p hsa-miR-382-5p hsa-miR-383-3p hsa-miR-383-5p hsa-miR-384 hsa-miR-3907 hsa-miR-3908 hsa-miR-3909 hsa-miR-3910
hsa-miR-3911 hsa-miR-3912-3p hsa-miR-3912-5p hsa-miR-3913-3p hsa-miR-3913-5p hsa-miR-3914 hsa-miR-3915 hsa-miR-3916 hsa-miR-3917 hsa-miR-3918 hsa-miR-3919 hsa-miR-3920 hsa-miR-3921 hsa-miR-3922-3p hsa-miR-3922-5p hsa-miR-3923 hsa-miR-3924 hsa-miR-3925-3p hsa-miR-3925-5p hsa-miR-3926 hsa-miR-3927-3p hsa-miR-3927-5p hsa-miR-3928-3p hsa-miR-3928-5p hsa-miR-3929
hsa-miR-3934-3p hsa-miR-3934-5p hsa-miR-3935 hsa-miR-3936 hsa-miR-3937 hsa-miR-3938 hsa-miR-3939 hsa-miR-3940-3p hsa-miR-3940-5p hsa-miR-3941 hsa-miR-3942-3p hsa-miR-3942-5p hsa-miR-3943 hsa-miR-3944-5p hsa-miR-3945 hsa-miR-3960 hsa-miR-3972 hsa-miR-3973 hsa-miR-3974 hsa-miR-3975 hsa-miR-3976 hsa-miR-3977 hsa-miR-3978 hsa-miR-409-3p hsa-miR-409-5p
hsa-miR-410-3p hsa-miR-410-5p hsa-miR-411-3p hsa-miR-411-5p hsa-miR-412-3p hsa-miR-421 hsa-miR-422a hsa-miR-423-3p hsa-miR-423-5p hsa-miR-424-5p hsa-miR-425-3p hsa-miR-425-5p hsa-miR-4251 hsa-miR-4252 hsa-miR-4253 hsa-miR-4254 hsa-miR-4255 hsa-miR-4256 hsa-miR-4257 hsa-miR-4258 hsa-miR-4259 hsa-miR-4260 hsa-miR-4261 hsa-miR-4262 hsa-miR-4263
hsa-miR-4264 hsa-miR-4265 hsa-miR-4266 hsa-miR-4267 hsa-miR-4268 hsa-miR-4269 hsa-miR-4270 hsa-miR-4271 hsa-miR-4272 hsa-miR-4273 hsa-miR-4274 hsa-miR-4275 hsa-miR-4276 hsa-miR-4277 hsa-miR-4278 hsa-miR-4279 hsa-miR-4280 hsa-miR-4281 hsa-miR-4282 hsa-miR-4283 hsa-miR-4284 hsa-miR-4285 hsa-miR-4286 hsa-miR-4287 hsa-miR-4288
hsa-miR-4289 hsa-miR-429 hsa-miR-4290 hsa-miR-4291 hsa-miR-4292 hsa-miR-4293 hsa-miR-4294 hsa-miR-4295 hsa-miR-4296 hsa-miR-4297 hsa-miR-4298 hsa-miR-4299 hsa-miR-4300 hsa-miR-4301 hsa-miR-4302 hsa-miR-4303 hsa-miR-4305 hsa-miR-4306 hsa-miR-4307 hsa-miR-4308 hsa-miR-4309 hsa-miR-431-3p hsa-miR-431-5p hsa-miR-4310 hsa-miR-4311
hsa-miR-4312 hsa-miR-4313 hsa-miR-4314 hsa-miR-4315 hsa-miR-4316 hsa-miR-4317 hsa-miR-4318 hsa-miR-4319 hsa-miR-432-3p hsa-miR-432-5p hsa-miR-4320 hsa-miR-4322 hsa-miR-4323 hsa-miR-4324 hsa-miR-4325 hsa-miR-4326 hsa-miR-4327 hsa-miR-4328 hsa-miR-4329 hsa-miR-433-3p hsa-miR-433-5p hsa-miR-4330 hsa-miR-4418 hsa-miR-4420 hsa-miR-4421
hsa-miR-4422 hsa-miR-4423-3p hsa-miR-4423-5p hsa-miR-4425 hsa-miR-4426 hsa-miR-4427 hsa-miR-4428 hsa-miR-4429 hsa-miR-4430 hsa-miR-4431 hsa-miR-4432 hsa-miR-4433a-3p hsa-miR-4433a-5p hsa-miR-4433b-3p hsa-miR-4433b-5p hsa-miR-4434 hsa-miR-4435 hsa-miR-4436a hsa-miR-4436b-3p hsa-miR-4436b-5p hsa-miR-4437 hsa-miR-4438 hsa-miR-4439 hsa-miR-4441 hsa-miR-4443
hsa-miR-4444 hsa-miR-4445-3p hsa-miR-4445-5p hsa-miR-4446-3p hsa-miR-4446-5p hsa-miR-4447 hsa-miR-4448 hsa-miR-4449 hsa-miR-4450 hsa-miR-4451 hsa-miR-4452 hsa-miR-4453 hsa-miR-4454 hsa-miR-4455 hsa-miR-4456 hsa-miR-4457 hsa-miR-4458 hsa-miR-4460 hsa-miR-4462 hsa-miR-4463 hsa-miR-4464 hsa-miR-4465 hsa-miR-4466 hsa-miR-4467 hsa-miR-4468
hsa-miR-4469 hsa-miR-4470 hsa-miR-4471 hsa-miR-4472 hsa-miR-4473 hsa-miR-4474-3p hsa-miR-4474-5p hsa-miR-4475 hsa-miR-4476 hsa-miR-4477a hsa-miR-4477b hsa-miR-4478 hsa-miR-4479 hsa-miR-448 hsa-miR-4480 hsa-miR-4481 hsa-miR-4482-3p hsa-miR-4482-5p hsa-miR-4483 hsa-miR-4484 hsa-miR-4485-5p hsa-miR-4486 hsa-miR-4487 hsa-miR-4488 hsa-miR-4489
hsa-miR-4490 hsa-miR-4491 hsa-miR-4492 hsa-miR-4493 hsa-miR-4494 hsa-miR-4495 hsa-miR-4496 hsa-miR-4497 hsa-miR-4498 hsa-miR-4499 hsa-miR-449a hsa-miR-449b-3p hsa-miR-449b-5p hsa-miR-449c-3p hsa-miR-449c-5p hsa-miR-4500 hsa-miR-4501 hsa-miR-4502 hsa-miR-4503 hsa-miR-4504 hsa-miR-4505 hsa-miR-4506 hsa-miR-4507 hsa-miR-4508 hsa-miR-4509
hsa-miR-450a-1-3p hsa-miR-450a-2-3p hsa-miR-450a-5p hsa-miR-450b-3p hsa-miR-450b-5p hsa-miR-4510 hsa-miR-4511 hsa-miR-4512 hsa-miR-4513 hsa-miR-4514 hsa-miR-4515 hsa-miR-4516 hsa-miR-4517 hsa-miR-4518 hsa-miR-4519 hsa-miR-451a hsa-miR-451b hsa-miR-452-3p hsa-miR-452-5p hsa-miR-4520-2-3p hsa-miR-4520-3p hsa-miR-4521 hsa-miR-4522 hsa-miR-4524a-3p hsa-miR-4524a-5p
hsa-miR-4524b-3p hsa-miR-4524b-5p hsa-miR-4525 hsa-miR-4526 hsa-miR-4527 hsa-miR-4528 hsa-miR-4529-3p hsa-miR-4529-5p hsa-miR-4530 hsa-miR-4531 hsa-miR-4533 hsa-miR-4534 hsa-miR-4536-3p hsa-miR-4536-5p hsa-miR-4537 hsa-miR-4538 hsa-miR-4539 hsa-miR-454-3p hsa-miR-454-5p hsa-miR-4540 hsa-miR-455-3p hsa-miR-455-5p hsa-miR-4632-3p hsa-miR-4632-5p hsa-miR-4633-3p
hsa-miR-4633-5p hsa-miR-4634 hsa-miR-4635 hsa-miR-4636 hsa-miR-4637 hsa-miR-4638-3p hsa-miR-4638-5p hsa-miR-4639-3p hsa-miR-4639-5p hsa-miR-4640-3p hsa-miR-4640-5p hsa-miR-4641 hsa-miR-4642 hsa-miR-4643 hsa-miR-4644 hsa-miR-4645-3p hsa-miR-4645-5p hsa-miR-4646-3p hsa-miR-4646-5p hsa-miR-4647 hsa-miR-4648 hsa-miR-4649-3p hsa-miR-4649-5p hsa-miR-4650-3p hsa-miR-4650-5p
hsa-miR-4651 hsa-miR-4652-3p hsa-miR-4652-5p hsa-miR-4653-3p hsa-miR-4653-5p hsa-miR-4654 hsa-miR-4655-3p hsa-miR-4655-5p hsa-miR-4656 hsa-miR-4657 hsa-miR-4658 hsa-miR-4659a-3p hsa-miR-4659a-5p hsa-miR-4659b-3p hsa-miR-4659b-5p hsa-miR-466 hsa-miR-4660 hsa-miR-4661-3p hsa-miR-4662a-3p hsa-miR-4662a-5p hsa-miR-4662b hsa-miR-4663 hsa-miR-4664-5p hsa-miR-4665-5p hsa-miR-4666a-3p
hsa-miR-4666a-5p hsa-miR-4666b hsa-miR-4667-3p hsa-miR-4667-5p hsa-miR-4668-3p hsa-miR-4668-5p hsa-miR-4669 hsa-miR-4670-3p hsa-miR-4670-5p hsa-miR-4671-3p hsa-miR-4671-5p hsa-miR-4672 hsa-miR-4673 hsa-miR-4674 hsa-miR-4675 hsa-miR-4676-3p hsa-miR-4676-5p hsa-miR-4677-3p hsa-miR-4677-5p hsa-miR-4678 hsa-miR-4679 hsa-miR-4680-3p hsa-miR-4680-5p hsa-miR-4681 hsa-miR-4682
hsa-miR-4683 hsa-miR-4684-3p hsa-miR-4684-5p hsa-miR-4685-3p hsa-miR-4685-5p hsa-miR-4686 hsa-miR-4687-3p hsa-miR-4687-5p hsa-miR-4688 hsa-miR-4689 hsa-miR-4690-3p hsa-miR-4690-5p hsa-miR-4691-3p hsa-miR-4691-5p hsa-miR-4692 hsa-miR-4693-3p hsa-miR-4693-5p hsa-miR-4694-3p hsa-miR-4694-5p hsa-miR-4695-3p hsa-miR-4695-5p hsa-miR-4696 hsa-miR-4697-3p hsa-miR-4697-5p hsa-miR-4698
hsa-miR-4699-3p hsa-miR-4699-5p hsa-miR-4700-3p hsa-miR-4700-5p hsa-miR-4701-3p hsa-miR-4701-5p hsa-miR-4703-3p hsa-miR-4703-5p hsa-miR-4704-3p hsa-miR-4704-5p hsa-miR-4706 hsa-miR-4707-3p hsa-miR-4707-5p hsa-miR-4708-3p hsa-miR-4708-5p hsa-miR-4709-3p hsa-miR-4709-5p hsa-miR-4710 hsa-miR-4711-3p hsa-miR-4711-5p hsa-miR-4712-3p hsa-miR-4712-5p hsa-miR-4713-3p hsa-miR-4713-5p hsa-miR-4714-3p
hsa-miR-4714-5p hsa-miR-4715-3p hsa-miR-4715-5p hsa-miR-4716-3p hsa-miR-4716-5p hsa-miR-4717-3p hsa-miR-4717-5p hsa-miR-4718 hsa-miR-4719 hsa-miR-4720-3p hsa-miR-4720-5p hsa-miR-4721 hsa-miR-4722-3p hsa-miR-4722-5p hsa-miR-4723-3p hsa-miR-4723-5p hsa-miR-4724-3p hsa-miR-4724-5p hsa-miR-4725-3p hsa-miR-4725-5p hsa-miR-4726-3p hsa-miR-4726-5p hsa-miR-4727-3p hsa-miR-4727-5p hsa-miR-4728-3p
